L-phosphoserine phosphatase activity
Sus scrofa, Gene Ontology annotations

Catalysis of the reaction: O-phospho-L-serine + H2O = L-serine + phosphate, on a free amino acid.

Identifier: GO:0036424
Parent terms: is a phosphatase activity
Aspect: molecular function
Evidence codes: IBA biological aspect of ancestor; IEA electronic annotation

Genes annotated directly (1):
- PSPH (phosphoserine phosphatase): enables, IEA; IBA
